Organism: Homo sapiens
Source: Enrichr library GTEx Tissues V8 2023
Set type: genes expressed above or below average in a tissue or tissue sample
Resource: https://gtexportal.org/home/

Up-regulated or higher (89):
ACTG2, ADAMTS19, ADAMTSL1, ADRB3, ARHGEF39, CACNA1H, CACNB2, CDHR3, CKB, CNN1, CNTNAP3, COL4A5, COL4A6, COL6A1, CSRP1, CUEDC1, CYS1, CYSLTR1, DENND2A, DES, DHX35, DMPK, DNAJB5, DPYSL3, EDA,
EXD3, F2RL2, FAM149A, FBXL22, FLNA, FNBP1, FOXF1, FOXF2, FOXP1, GIPC3, HLF, HOXA3, HOXA4, HOXB2, HPSE2, HS1BP3, IGHMBP2, ITPKB, JPH2, KCNQ4, KIAA0753, LAMA4, LHCGR, LIMS2, MAS1L,
MRGPRD, MRGPRF, MYH11, MYL6, MYL9, NKX6-1, NPEPL1, NRP2, NRTN, OTOGL, P2RX2, PDLIM7, PGM5, PKIG, PLEKHO1, PPP1R12C, PRKG2, PYGB, RBPMS, REEP1, RGMB, RNF216, SACK1D, SEMA3A, SLC2A9,
SLC5A7, SMTN, SRF, SSC5D, SYNM, THBS3, TPBG, TPCN2, TPM2, TPPP3, TPSG1, TRMT61A, TRPC6, WNT5B

Gene set: Esophagus - Muscularis Male 70-79
